# negative regulation of membrane repolarization during atrial cardiac muscle cell action potential (GO:1905001)

Organism: Mus musculus
Source: miEAA, GO Annotations mature

microRNAs (1):
- mmu-miR-328-3p
